microRNA set: PDS5B
Species: Homo sapiens
Database: miEAA, miRTarBase mature

microRNAs (2):
- hsa-miR-92a-3p
- hsa-miR-27a-3p
